Organism: Mus musculus
Source: MSigDB 2026.2.Mm, Mammalian Phenotype Ontology

Members (17):
- Cacna1s (calcium channel, voltage-dependent, L type, alpha 1S subunit)
- Chrd (chordin)
- Dlx5 (distal-less homeobox 5)
- Dlx6 (distal-less homeobox 6)
- Ednra (endothelin receptor type A)
- Gli2 (GLI-Kruppel family member GLI2)
- Hhat (hedgehog acyltransferase)
- Idua (iduronidase, alpha-L)
- Npr2 (natriuretic peptide receptor 2)
- Prkra (protein kinase, interferon inducible double stranded RNA dependent activator)
- Ror2 (receptor tyrosine kinase-like orphan receptor 2)
- Rspo2 (R-spondin 2)
- Spry2 (sprouty RTK signaling antagonist 2)
- Tgfb2 (transforming growth factor, beta 2)
- Trps1 (transcriptional repressor GATA binding 1)
- Zeb1 (zinc finger E-box binding homeobox 1)
- Zfhx4 (zinc finger homeodomain 4)

Gene set: MP_ABNORMAL_MANDIBULAR_CONDYLOID_PROCESS_MORPHOLOGY
any structural anomaly of the round bump of bone and constricted neck portion that arises from the upper surface of the mandibular ramus (perpendicular portion) and articulates with the articular disk of the temporomandibular joint
Exact source: MP:0004595
